# C2 Ca-dep

Organism: Homo sapiens
Source: Enrichr library Pfam InterPro Domains
Set type: genes whose proteins contain a domain or belong to a family
Resource: ftp://ftp.ebi.ac.uk/pub/databases/interpro/

Genes (118):
- DOC2A (double C2 domain alpha)
- ABR (ABR activator of RhoGEF and GTPase)
- SYT9 (synaptotagmin 9)
- CPNE1 (copine 1)
- WWP1 (WW domain containing E3 ubiquitin protein ligase 1)
- CPNE4 (copine 4)
- CPNE8 (copine 8)
- SYT14 (synaptotagmin 14)
- RIMS4 (regulating synaptic membrane exocytosis 4)
- CPNE2 (copine 2)
- SYT5 (synaptotagmin 5)
- CADPS2 (calcium dependent secretion activator 2)
- PRF1 (perforin 1)
- PLCE1 (phospholipase C epsilon 1)
- PRKCE (protein kinase C epsilon)
- RIMS1 (regulating synaptic membrane exocytosis 1)
- SYT7 (synaptotagmin 7)
- MCTP2 (multiple C2 and transmembrane domain containing 2)
- UNC13B (unc-13 homolog B)
- CPNE6 (copine 6)
- ITSN2 (intersectin 2)
- PLCL1 (phospholipase C like 1 (inactive))
- SYT3 (synaptotagmin 3)
- DAB2IP (DAB2 interacting protein)
- CAPN6 (calpain 6)
- SYT10 (synaptotagmin 10)
- CCDC33 (coiled-coil domain containing 33)
- BAIAP3 (BAI1 associated protein 3)
- RASA2 (RAS p21 protein activator 2)
- NEDD4L (NEDD4 like E3 ubiquitin protein ligase)
- CPNE7 (copine 7)
- TC2N (tandem C2 domains, nuclear)
- PLA2G4F (phospholipase A2 group IVF)
- RPGRIP1L (RPGRIP1 like)
- C2CD3 (C2 domain containing 3 centriole elongation regulator)
- PRKCB (protein kinase C beta)
- SYT4 (synaptotagmin 4)
- SMURF1 (SMAD specific E3 ubiquitin protein ligase 1)
- SYT1 (synaptotagmin 1)
- SYT15 (synaptotagmin 15)
- CAPN5 (calpain 5)
- SYNGAP1 (synaptic Ras GTPase activating protein 1)
- SYT11 (synaptotagmin 11)
- PLCG2 (phospholipase C gamma 2)
- ESYT2 (extended synaptotagmin 2)
- RAB11FIP5 (RAB11 family interacting protein 5)
- RASA3 (RAS p21 protein activator 3)
- UNC13D (unc-13 homolog D)
- UNC13C (unc-13 homolog C)
- ESYT3 (extended synaptotagmin 3)
- CPNE3 (copine 3)
- RIMS3 (regulating synaptic membrane exocytosis 3)
- PLCZ1 (phospholipase C zeta 1)
- FER1L5 (fer-1 like family member 5)
- PLCD1 (phospholipase C delta 1)
- PLCD3 (phospholipase C delta 3)
- RASAL3 (RAS protein activator like 3)
- PLCD4 (phospholipase C delta 4)
- PLCH1 (phospholipase C eta 1)
- ITCH (itchy E3 ubiquitin protein ligase)
- PLCB1 (phospholipase C beta 1)
- PLCB3 (phospholipase C beta 3)
- PLCB4 (phospholipase C beta 4)
- RGS3 (regulator of G protein signaling 3)
- RPH3A (rabphilin 3A)
- TOLLIP (toll interacting protein)
- C2CD2 (C2 calcium dependent domain containing 2)
- PCLO (piccolo presynaptic cytomatrix protein)
- HECW2 (HECT, C2 and WW domain containing E3 ubiquitin protein ligase 2)
- SYT16 (synaptotagmin 16)
- ESYT1 (extended synaptotagmin 1)
- SYTL2 (synaptotagmin like 2)
- PRKCA (protein kinase C alpha)
- SYT13 (synaptotagmin 13)
- MYOF (myoferlin)
- IPR000008
- PIK3C2G (phosphatidylinositol-4-phosphate 3-kinase catalytic subunit type 2 gamma)
- RAB11FIP1 (RAB11 family interacting protein 1)
- PLCG1 (phospholipase C gamma 1)
- SYTL1 (synaptotagmin like 1)
- WWC2 (WW and C2 domain containing 2)
- SYTL3 (synaptotagmin like 3)
- ITSN1 (intersectin 1)
- DYSF (dysferlin)
- RPGRIP1 (RPGR interacting protein 1)
- CPNE5 (copine 5)
- RAB11FIP2 (RAB11 family interacting protein 2)
- CADPS (calcium dependent secretion activator)
- FER1L6 (fer-1 like family member 6)
- PLCH2 (phospholipase C eta 2)
- RASAL2 (RAS protein activator like 2)
- PLA2G4D (phospholipase A2 group IVD)
- JMJD7-PLA2G4B (JMJD7-PLA2G4B readthrough)
- HECW1 (HECT, C2 and WW domain containing E3 ubiquitin protein ligase 1)
- SYT2 (synaptotagmin 2)
- CC2D1B (coiled-coil and C2 domain containing 1B)
- SYT12 (synaptotagmin 12)
- SYT14L
- RASA1 (RAS p21 protein activator 1)
- BCR (BCR activator of RhoGEF and GTPase)
- PIK3C2A (phosphatidylinositol-4-phosphate 3-kinase catalytic subunit type 2 alpha)
- RIMS2 (regulating synaptic membrane exocytosis 2)
- PLCL2 (phospholipase C like 2)
- WWP2 (WW domain containing E3 ubiquitin protein ligase 2)
- SYTL5 (synaptotagmin like 5)
- PLA2G4A (phospholipase A2 group IVA)
- NEDD4 (NEDD4 E3 ubiquitin protein ligase)
- PIK3C2B (phosphatidylinositol-4-phosphate 3-kinase catalytic subunit type 2 beta)
- PRKCG (protein kinase C gamma)
- SYT17 (synaptotagmin 17)
- CC2D1A (coiled-coil and C2 domain containing 1A)
- DOC2B (double C2 domain beta)
- C2CD4B (C2 calcium dependent domain containing 4B)
- RASAL1 (RAS protein activator like 1)
- SYTL4 (synaptotagmin like 4)
- OTOF (otoferlin)
- SMURF2 (SMAD specific E3 ubiquitin protein ligase 2)
- C2CD5 (C2 calcium dependent domain containing 5)
